Organism: Mus musculus
Source: MSigDB 2026.2.Mm, GO biological process

Members (56):
Antkmt, Aspscr1, Atpsckmt, Bhmt, Btg1, Btg2, Camkmt, Carm1, Comt, Eef1akmt1, Eef1akmt2, Eef1akmt3, Eef2kmt, Ehmt1, Ehmt2, Etf1, Fam98a, Fam98b, Gm15222, Gnmt, Gspt1, Icmt, Ilf3, Kmt2a, Kmt5a,
Lcmt1, Lcmt2, Mettl18, Mettl21c, Mettl22, Mtr, Ndufaf7, Ntmt1, Ntmt2, Pcmt1, Prdm1, Prdm12, Prmt1, Prmt3, Prmt5, Prmt7, Prmt8, Rab3b, Rab3d, Rab6a, Setd2, Setd3, Setd6, Setd7, Smyd2,
Snrpb, Snrpd3, Trmt112, Vcp, Vcpkmt, Wdr5

Gene set: GOBP_PROTEIN_METHYLATION
protein methylation
Exact source: GO:0006479
